progressing
Homo sapiens, Harmonizome dataset GeneRIF Biological Term Annotations

Set type: biological term
Association: gene-biological term associations from literature-supported statements describing functions of genes
Measurement: association by literature curation

Genes (60):
- JAK2 (Janus kinase 2)
- TGFB1 (transforming growth factor beta 1)
- APOE (apolipoprotein E)
- MX1 (MX dynamin like GTPase 1)
- IL11 (interleukin 11)
- IER3 (immediate early response 3)
- SOCS3 (suppressor of cytokine signaling 3)
- GDF15 (growth differentiation factor 15)
- MKI67 (marker of proliferation Ki-67)
- PRNP (prion protein (Kanno blood group))
- MET (MET proto-oncogene, receptor tyrosine kinase)
- PDGFC (platelet derived growth factor C)
- TFAM (transcription factor A, mitochondrial)
- SOD1 (superoxide dismutase 1)
- BMP3 (bone morphogenetic protein 3)
- CHIT1 (chitinase 1)
- ECT2 (epithelial cell transforming 2)
- TKTL1 (transketolase like 1)
- BRAF (B-Raf proto-oncogene, serine/threonine kinase)
- RBL2 (RB transcriptional corepressor like 2)
- RBL1 (RB transcriptional corepressor like 1)
- SLC2A8 (solute carrier family 2 member 8)
- CSF3R (colony stimulating factor 3 receptor)
- BRCA2 (BRCA2 DNA repair associated)
- HLA-DQA1 (major histocompatibility complex, class II, DQ alpha 1)
- ABCC8 (ATP binding cassette subfamily C member 8)
- INS (insulin)
- MFN2 (mitofusin 2)
- CDKN2A (cyclin dependent kinase inhibitor 2A)
- CCNT1 (cyclin T1)
- IAPP (islet amyloid polypeptide)
- DEXI (Dexi homolog)
- MYG1 (MYG1 exonuclease)
- PLOD1 (procollagen-lysine,2-oxoglutarate 5-dioxygenase 1)
- STAT3 (signal transducer and activator of transcription 3)
- GRN (granulin precursor)
- ALOX15 (arachidonate 15-lipoxygenase)
- RUNX1 (RUNX family transcription factor 1)
- TGFBR2 (transforming growth factor beta receptor 2)
- ATXN3 (ataxin 3)
- DBH (dopamine beta-hydroxylase)
- RUNX1T1 (RUNX1 partner transcriptional co-repressor 1)
- CDK9 (cyclin dependent kinase 9)
- TNFSF11 (TNF superfamily member 11)
- ALOX5 (arachidonate 5-lipoxygenase)
- HLA-DQB1 (major histocompatibility complex, class II, DQ beta 1)
- CHI3L1 (chitinase 3 like 1)
- IL23A (interleukin 23 subunit alpha)
- MTOR (mechanistic target of rapamycin kinase)
- ALOX12 (arachidonate 12-lipoxygenase, 12S type)
- BRD4 (bromodomain containing 4)
- HLA-DRB1 (major histocompatibility complex, class II, DR beta 1)
- TWNK (twinkle mtDNA helicase)
- IGF2 (insulin like growth factor 2)
- IGF1R (insulin like growth factor 1 receptor)
- MTHFR (methylenetetrahydrofolate reductase)
- HLA-B (major histocompatibility complex, class I, B)
- BTNL2 (butyrophilin like 2)
- TFRC (transferrin receptor)
- CYP19A1 (cytochrome P450 family 19 subfamily A member 1)
